skeletal muscle satellite cell maintenance involved in skeletal muscle regeneration
Mus musculus, Gene Ontology annotations

Any process by which the number of skeletal muscle satellite cells in a skeletal muscle is maintained during muscle regeneration. There are at least three mechanisms by which this is achieved. Skeletal muscle satellite stem cell asymmetric division ensures satellite stem cell numbers are kept constant. Symmetric division of these cells amplifies the number of skeletal muscle satellite stem cells. Some adult skeletal muscle myoblasts (descendants of activated satellite cells) can develop back into quiescent satellite cells, replenishing the overall pool of satellite cells.

Identifier: GO:0014834
Synonyms: satellite cell compartment self-renewal involved in skeletal muscle regeneration; satellite cell population maintenance
Parent terms: is a maintenance of cell number; part of skeletal muscle tissue regeneration
Aspect: biological process
Evidence codes: IDA direct assay; IEA electronic annotation; IMP mutant phenotype; ISO sequence orthology

Genes annotated directly (5):
- Ezh2 (enhancer of zeste 2 polycomb repressive complex 2 subunit): acts upstream of or within, IMP PMID:21498568
- Fzd7 (frizzled class receptor 7): acts upstream of or within, IMP PMID:19497282
- Igf1 (insulin-like growth factor 1): involved in, IEA; ISO
- Selenon (selenoprotein N): involved in, IMP PMID:21131290
- Wnt7a (WNT family member 7A): acts upstream of or within, IDA PMID:19497282
